Organism: Homo sapiens
Source: PANTHER Pathway, Enrichment Map gene sets

Genes (68):
- SOS2 (SOS Ras/Rho guanine nucleotide exchange factor 2)
- AKT1 (AKT serine/threonine kinase 1)
- PEBP1 (phosphatidylethanolamine binding protein 1)
- ARAF (A-Raf proto-oncogene, serine/threonine kinase)
- FRS2 (fibroblast growth factor receptor substrate 2)
- AKT2 (AKT serine/threonine kinase 2)
- MAPK14 (mitogen-activated protein kinase 14)
- PRKCI (protein kinase C iota)
- PRKCB (protein kinase C beta)
- MAP2K4 (mitogen-activated protein kinase kinase 4)
- PLCG1 (phospholipase C gamma 1)
- HRAS (HRas proto-oncogene, GTPase)
- MAP2K1 (mitogen-activated protein kinase kinase 1)
- PRKCZ (protein kinase C zeta)
- PIK3C2B (phosphatidylinositol-4-phosphate 3-kinase catalytic subunit type 2 beta)
- FGFR2 (fibroblast growth factor receptor 2)
- MAPK8 (mitogen-activated protein kinase 8)
- MAP2K2 (mitogen-activated protein kinase kinase 2)
- SPRY3 (sprouty RTK signaling antagonist 3)
- MAPK9 (mitogen-activated protein kinase 9)
- MAP3K2 (mitogen-activated protein kinase kinase kinase 2)
- PIK3C2A (phosphatidylinositol-4-phosphate 3-kinase catalytic subunit type 2 alpha)
- PTPN6 (protein tyrosine phosphatase non-receptor type 6)
- PRKCQ (protein kinase C theta)
- FGFR4 (fibroblast growth factor receptor 4)
- NRAS (NRAS proto-oncogene, GTPase)
- RASA1 (RAS p21 protein activator 1)
- SPRY2 (sprouty RTK signaling antagonist 2)
- MAP2K7 (mitogen-activated protein kinase kinase 7)
- PRKCH (protein kinase C eta)
- PIK3CA (phosphatidylinositol-4,5-bisphosphate 3-kinase catalytic subunit alpha)
- AKT3 (AKT serine/threonine kinase 3)
- PIK3CD (phosphatidylinositol-4,5-bisphosphate 3-kinase catalytic subunit delta)
- MAP3K6 (mitogen-activated protein kinase kinase kinase 6)
- RAC1 (Rac family small GTPase 1)
- RASA4 (RAS p21 protein activator 4)
- MAPK10 (mitogen-activated protein kinase 10)
- RASA2 (RAS p21 protein activator 2)
- FRS3 (fibroblast growth factor receptor substrate 3)
- FGFR1 (fibroblast growth factor receptor 1)
- RAF1 (Raf-1 proto-oncogene, serine/threonine kinase)
- SOS1 (SOS Ras/Rac guanine nucleotide exchange factor 1)
- FGFR3 (fibroblast growth factor receptor 3)
- PRKCE (protein kinase C epsilon)
- MAPK3 (mitogen-activated protein kinase 3)
- MAP2K6 (mitogen-activated protein kinase kinase 6)
- PLCG2 (phospholipase C gamma 2)
- PIK3CB (phosphatidylinositol-4,5-bisphosphate 3-kinase catalytic subunit beta)
- MAP3K4 (mitogen-activated protein kinase kinase kinase 4)
- MAP3K5 (mitogen-activated protein kinase kinase kinase 5)
- MAPK12 (mitogen-activated protein kinase 12)
- RASA4B (RAS p21 protein activator 4B)
- PIK3C3 (phosphatidylinositol 3-kinase catalytic subunit type 3)
- MAPK11 (mitogen-activated protein kinase 11)
- SHC3 (SHC adaptor protein 3)
- MAP2K3 (mitogen-activated protein kinase kinase 3)
- MAPK13 (mitogen-activated protein kinase 13)
- PRKCD (protein kinase C delta)
- MAP3K3 (mitogen-activated protein kinase kinase kinase 3)
- MAPK1 (mitogen-activated protein kinase 1)
- RAC2 (Rac family small GTPase 2)
- SHC1 (SHC adaptor protein 1)
- SPRY1 (sprouty RTK signaling antagonist 1)
- PRKCG (protein kinase C gamma)
- SPRY4 (sprouty RTK signaling antagonist 4)
- PRKCA (protein kinase C alpha)
- GRAP (GRB2 related adaptor protein)
- PIK3CG (phosphatidylinositol-4,5-bisphosphate 3-kinase catalytic subunit gamma)

Pathway: FGF signaling pathway
Identifier: P00021
